Organism: Homo sapiens
Source: Harmonizome dataset DGIdb Drug Targets 2026
Set type: drug
Association: protein-drug associations by data aggregation and curation
Measurement: association by data aggregation

Genes (25):
- ARID2 (AT-rich interaction domain 2)
- EML4 (EMAP like 4)
- ALK (ALK receptor tyrosine kinase)
- PTPN12 (protein tyrosine phosphatase non-receptor type 12)
- ROS1 (ROS proto-oncogene 1, receptor tyrosine kinase)
- AREG (amphiregulin)
- MET (MET proto-oncogene, receptor tyrosine kinase)
- METTL1 (methyltransferase 1, tRNA methylguanosine)
- NPM1 (nucleophosmin 1)
- NTRK3 (neurotrophic receptor tyrosine kinase 3)
- MST1R (macrophage stimulating 1 receptor)
- NTRK2 (neurotrophic receptor tyrosine kinase 2)
- IGF1R (insulin like growth factor 1 receptor)
- HRAS (HRas proto-oncogene, GTPase)
- KIT (KIT proto-oncogene, receptor tyrosine kinase)
- ABCB1 (ATP binding cassette subfamily B member 1)
- KRAS (KRas proto-oncogene, GTPase)
- BRAF (B-Raf proto-oncogene, serine/threonine kinase)
- JAK2 (Janus kinase 2)
- TP53 (tumor protein p53)
- NTRK1 (neurotrophic receptor tyrosine kinase 1)
- ABL1 (ABL proto-oncogene 1, non-receptor tyrosine kinase)
- PIK3CA (phosphatidylinositol-4,5-bisphosphate 3-kinase catalytic subunit alpha)
- EGFR (epidermal growth factor receptor)
- ERBB2 (erb-b2 receptor tyrosine kinase 2)

Set: CRIZOTINIB
Link: https://dgidb.org/results?searchType=drug&searchTerms=CRIZOTINIB
